Reticulocytosis
Rattus norvegicus, Rat Genome Database disease ontology annotations

An increase in circulating RETICULOCYTES, which is among the simplest and most reliable signs of accelerated ERYTHROCYTE production. Reticulocytosis occurs during active BLOOD regeneration (stimulation of red bone marrow) and in certain types of ANEMIA, particularly CONGENITAL HEMOLYTIC ANEMIA.

Identifier: DOID:9000582
Synonyms: Reticulocytoses
Parent terms: is a Signs and Symptoms
Evidence codes: ISO sequence orthology

Genes annotated directly (6):
- Ank1 (ankyrin 1): severity, ISO PMID:11372755
- Gpx1 (glutathione peroxidase 1): ISO PMID:6320862
- Lrba (LPS responsive beige-like anchor protein): ISO from ClinVar PMID:25741868
- Park7 (Parkinsonism associated deglycase): ISO from CTD PMID:20800516
- Rhag (Rh-associated glycoprotein): ISO from ClinVar
- Sod2 (superoxide dismutase 2): ISO from CTD PMID:20800516
